Organism: Macaca mulatta
Source: Gene Ontology annotations
Aspect: molecular function
Evidence codes: IBA biological aspect of ancestor; IEA electronic annotation

Genes annotated directly (1):
- GDA: enables, IEA; IBA

GO term: guanine deaminase activity
Catalysis of the reaction: guanine + H2O + H+ = xanthine + NH4+.
Identifier: GO:0008892
Parent terms: is a hydrolase activity, acting on carbon-nitrogen (but not peptide) bonds, in cyclic amidines; is a deaminase activity
